protein complex localization (GO:0031503)
Caenorhabditis elegans, WormEnrichr library GO Biological Process 2018

Set type: genes annotated to a Gene Ontology biological process

Genes (18):
arl-13, bbs-8, che-11, che-13, dyf-1, dyf-11, dyf-2, dyf-5, dyf-6, F52B5.2, ift-20, ift-74, ift-81, ifta-1, npp-18, osm-12, osm-3, osm-6
